Organism: Rattus norvegicus
Source: Gene Ontology annotations
Aspect: molecular function
Evidence codes: IDA direct assay; ISO sequence orthology

Genes annotated directly (3):
- Ldha: enables, IDA PMID:6849973; IDA PMID:7138505; ISO
- Ldhb: enables, IDA PMID:7138505
- Ldhd: enables, ISO

Further genes annotated to more specific terms (6):
ENSRNOG00000068011, ENSRNOG00000068651, Ldhal1, Ldhal6b, Ldhc, Uevld

GO term: lactate dehydrogenase activity
Catalysis of the reaction: lactate + NAD+ = H+ + NADH + pyruvate.
Identifier: GO:0004457
Parent terms: is a oxidoreductase activity, acting on CH-OH group of donors
Child terms with annotated genes: D-lactate dehydrogenase activity (1); L-lactate dehydrogenase activity (8)
